Yes tyrosine kinase (YES)
Therapeutic Target Database, clinical trial target

Gene: YES1
Synonyms: p61-Yes; Yes p59-Fyn; Yes Protooncogene Syn; Tyrosine-protein kinase Yes; Proto-oncogene c-Yes
Class: Kinase
EC number: EC 2.7.10.2
Function: Stimulation by receptor tyrosine kinases (RTKs) including EGRF, PDGFR, CSF1R and FGFR leads to recruitment of YES1 to the phosphorylated receptor, and activation and phosphorylation of downstream substrates. Upon EGFR activation, promotes the phosphorylation of PARD3 to favor epithelial tight junction assembly. Participates in the phosphorylation of specific junctional components such as CTNND1 by stimulating the FYN and FER tyrosine kinases at cell-cell contacts. Upon T-cell stimulation by CXCL12, phosphorylates collapsin response mediator protein 2/DPYSL2 and induces T-cell migration. Participates in CD95L/FASLG signaling pathway and mediates AKT-mediated cell migration. Plays a role in cell cycle progression by phosphorylating the cyclin-dependent kinase 4/CDK4 thus regulating the G1 phase. Also involved in G2/M progression and cytokinesis. Non-receptor protein tyrosine kinase that is involved in the regulation of cell growth and survival, apoptosis, cell-cell adhesion, cytoskeleton remodeling, and differentiation.

Drugs by highest clinical status
Phase 1: JNJ-26483327 (inhibitor)
Investigative: TG-100435 (inhibitor)
